Nad(p)h oxidoreductases (OXRNADH)
Drosophila melanogaster, FlyBase gene groups

Identifier: FBgg0001003
Parent terms: subgroup of Oxidoreductases (OXR)
Child terms with annotated genes: Unclassified nad(p)h oxidoreductases (OXRNADH-U) (3); Nad(p)h oxidoreductases, oxygen as acceptor (OXRNADHO) (4); Nad(p)h oxidoreductases, heme protein as acceptor (OXRNADHH) (4)

Unclassified nad(p)h oxidoreductases (OXRNADH-U) (3):
CG17221, CG4199, CG10700

Nad(p)h oxidoreductases, oxygen as acceptor (OXRNADHO) (4):
- AIF (Apoptosis inducing factor)
- Nox (NADPH oxidase)
- Duox (Dual oxidase)
- Pyroxd1 (Pyridine nucleotide-disulfide oxidoreductase domain 1)

Nad(p)h oxidoreductases, heme protein as acceptor (OXRNADHH) (4):
CG11257, CG5946, CG7914, Cpr
